Capsaicin
Homo sapiens, DSigDB

Evidence: approved drug, PubChem bioassay activity

Targets (10):
- ALDH1A1 (aldehyde dehydrogenase 1 family member A1): Potency 1.9953 uM; Potency 15.8489 uM
- CYP19A1 (cytochrome P450 family 19 subfamily A member 1)
- CYP1A2 (cytochrome P450 family 1 subfamily A member 2): IC50 3.0 uM
- CYP3A4 (cytochrome P450 family 3 subfamily A member 4): Potency 2.5119 uM
- NFE2L2 (NFE2 like bZIP transcription factor 2): Potency 42.1632 uM; Potency 47.2767 uM; Ratio Potency (uM) 47.2767 uM
- NR1I2 (nuclear receptor subfamily 1 group I member 2): Potency 39.8107 uM
- PLA2G7 (phospholipase A2 group VII)
- PTGS1 (prostaglandin-endoperoxide synthase 1): IC50 1.551 uM
- TDP1 (tyrosyl-DNA phosphodiesterase 1): Potency 8.9125 uM; Potency 11.2202 uM; Potency 29.8554 uM
- TRPV1 (transient receptor potential cation channel subfamily V member 1): EC50 0.00251 uM; EC50 0.0039 uM; Ki 0.006 uM; EC50 0.02 uM
